# vacuole organization

Organism: Candidozyma auris
Source: Gene Ontology annotations
Aspect: biological process
Evidence codes: IEA electronic annotation

A process that is carried out at the cellular level which results in the assembly, arrangement of constituent parts, or disassembly of a vacuole.

Genes annotated directly: acts upstream of or within, IEA (4):
B9J08_000610 B9J08_002446 B9J08_004648 B9J08_005081

Further genes annotated to more specific terms (5):
- B9J08_000431
- B9J08_002223
- B9J08_003344
- B9J08_004581
- CJI97_004811

Identifier: GO:0007033
Synonyms: vacuole organisation
Parent terms: is a organelle organization
Child terms with annotated genes: lytic vacuole organization (1); vacuole fusion (3); autophagosome organization (1)
